hindbrain
Danio rerio, FishEnrichr library Anatomy GeneRIF

Set type: genes linked to the term through PubMed papers that mention both

Genes (52):
grid2, gpia, ntf3, 192346, phox2bb, met, fgf8a, ntn2, vangl2, valopa, cart4, klf8, ntrk1, cnr1, csrp1a, tp53, pcdh1g18, ntrk2b, tmem67, zic4, kiss1, canx, fgf1a, rnf152, gpib,
cdh2, sost, smad3a, col4a6, lmx1bb, smad3b, zic1, gdnfa, ntrk3a, col4a5, ntn4, pitx3, slc6a5, nr4a2b, ppp1r14aa, gli2a, f3b, robo3, mir133b, tfap2a, urp2, urp1, hoxb1a, vipr2, adcyap1a,
mycn, etv5b
